# G-quadruplex unwinding activity

Organism: Macaca mulatta
Source: Gene Ontology annotations
Aspect: molecular function
Evidence codes: IEA electronic annotation

Unwinding G-quadruplex structures in nucleic acids. A G-quadruplex is a specialized structure formed in DNA/RNA when sequences rich in guanine (G) assemble into a unique four-stranded arrangement.

Genes annotated directly: enables, IEA (6):
- BRIP1 (BRCA1 interacting helicase 1)
- DDX11 (DEAD/H-box helicase 11)
- DHX36 (DEAH-box helicase 36)
- DHX9 (DExH-box helicase 9)
- HLTF (helicase like transcription factor)
- PIF1 (PIF1 5'-to-3' DNA helicase)

Identifier: GO:0160225
Synonyms: G-quadruplex resolving activity; G4 unwinding activity
Parent terms: is a catalytic activity, acting on a nucleic acid
